# L-kynurenine degradation

Organism: Homo sapiens
Source: HumanCyc, ConsensusPathDB

Genes (13):
- KYAT3 (kynurenine aminotransferase 3)
- AFMID (arylformamidase)
- HAAO (3-hydroxyanthranilate 3,4-dioxygenase)
- GOT2 (glutamic-oxaloacetic transaminase 2)
- DHTKD1 (dehydrogenase E1 and transketolase domain containing 1)
- IDO2 (indoleamine 2,3-dioxygenase 2)
- KYAT1 (kynurenine aminotransferase 1)
- KYNU (kynureninase)
- ACMSD (aminocarboxymuconate semialdehyde decarboxylase)
- IDO1 (indoleamine 2,3-dioxygenase 1)
- KMO (kynurenine 3-monooxygenase)
- TDO2 (tryptophan 2,3-dioxygenase)
- AADAT (aminoadipate aminotransferase)
